GO term: A-type (transient outward) potassium channel activity
Species: Xenopus laevis
Database: Gene Ontology annotations
Description: Enables the transmembrane transfer of a potassium ion by an outwardly-rectifying voltage-gated channel that produces a transient outward current upon a step change in membrane potential.
Identifier: GO:0005250
Parent terms: is a outward rectifier potassium channel activity
Aspect: molecular function
Evidence codes: IEA electronic annotation

Genes annotated directly (2):
- kcnd1.S (potassium channel, voltage gated Shal related subfamily D, member 1 S homeolog): enables, IEA
- kcnd3.L (potassium channel, voltage gated Shal related subfamily D, member 3 L homeolog): enables, IEA
